Gene set: Purine metabolism
Species: Danio rerio
Database: FishEnrichr library KEGG 2019
Set type: genes taking part in a curated pathway

Genes (151):
ada, ada2a, ada2b, adcy1a, adcy1b, adcy2a, adcy2b, adcy3a, adcy5, adcy6a, adcy6b, adcy7, adcy8, adcy9, adka, adkb, adprm, adsl, adss, adss1, adss2l, ak1, ak2, ak3, ak4,
ak5, ak6, ak7b, ak8, allc, ampd1, ampd2a, ampd2b, ampd3a, ampd3b, aprt, atic, cant1a, cant1b, dck, dguok, enpp1, enpp4, entpd1, entpd2a.1, entpd2a.2, entpd2b, entpd3, entpd4, entpd5a,
entpd6, entpd8, fhit, gart, gc2, gda, gmpr, gmpr2, gmps, gucy1a1, gucy1a2, gucy1b1, gucy1b2, gucy2ca, gucy2cb, gucy2d, gucy2f, gucy2g, guk1a, guk1b, hddc3, hprt1, impdh1a, impdh1b, impdh2,
itpa, nme2a, nme2b.1, nme2b.2, nme3, nme4, nme6, nme7, npr1a, npr1b, npr2, nt5c1aa, nt5c1ab, nt5c1ba, nt5c1bb, nt5c2a, nt5c2b, nt5c3a, nt5e, ntpcr, nudt2, nudt5, nudt9, paics, papss1,
papss2a, papss2b, pde10a, pde11a, pde1a, pde1cb, pde2a, pde3a, pde3b, pde4a, pde4ba, pde4bb, pde4d, pde5ab, pde6a, pde6b, pde6c, pde6d, pde6gb, pde7a, pde8a, pde8b, pde9aa, pde9ac, pfas,
pgm1, pgm2, pklr, pkma, pkmb, pnp5a, pnp6, ppat, prps1a, prps1b, prune1, rrm1, rrm2, rrm2b, si:ch211-132f19.7, si:ch211-199m3.4, si:dkey-206f10.1, si:dkey-219c10.4, uox, urad, uraha, urahb, xdh, zgc:103559, zgc:103759,
zgc:110540
